alternative respiration
Candida albicans SC5314, Gene Ontology annotations

Alternative respiration pathway consumes oxygen, oxidizes NADH to NAD+ and generates water. During electron flow, proton motive force is diminished resulting in fewer molecules of ATP compared to cytochrome pathway. The pathway is found in plants, algae and some protozoa.

Identifier: GO:0010230
Parent terms: is a aerobic respiration
Aspect: biological process
Evidence codes: IBA biological aspect of ancestor; IMP mutant phenotype

Genes annotated directly (8):
- AOX1 (Aox1p): acts upstream of or within, IMP PMID:37929974; IMP PMID:10383980; IMP PMID:11368790 | involved in, IBA
- AOX2 (Aox2p): acts upstream of or within, IMP PMID:37929974; IMP PMID:10383980; IMP PMID:11368790; IMP PMID:37500616 | involved in, IBA
- CWT1 (Cwt1p): acts upstream of or within, IMP PMID:37500616
- MAC1 (Mac1p): acts upstream of or within, IMP PMID:37500616
- RTG1 (Rtg1p): acts upstream of or within, IMP PMID:37500616
- RTG3 (Rtg3p): acts upstream of or within, IMP PMID:37500616
- ZCF11 (Zcf11p): acts upstream of or within, IMP PMID:37500616
- ZCF2 (Zcf2p): acts upstream of or within, IMP PMID:37500616
